Organism: Homo sapiens
Source: miEAA, MNDR precursor

microRNAs (17):
- hsa-mir-100
- hsa-mir-106b
- hsa-mir-133b
- hsa-mir-136
- hsa-mir-15a
- hsa-mir-15b
- hsa-mir-16-1
- hsa-mir-200b
- hsa-mir-20a
- hsa-mir-21
- hsa-mir-25
- hsa-mir-27b
- hsa-mir-30e
- hsa-mir-34a
- hsa-mir-373
- hsa-mir-99a
- hsa-mir-99b

microRNA set: Cervical carcinoma
